# sparfloxacin

Organism: Homo sapiens
Source: DSigDB
Evidence: PubChem bioassay activity

Targets (1):
- AR (androgen receptor): Potency 21.1317 uM
